GO term: peptidoglycan peptide transmembrane transporter activity
Species: Escherichia coli K-12
Database: Gene Ontology annotations
Description: Enables the transfer of peptidoglycan peptides from one side of a membrane to the other. Peptidoglycan peptides are the oligopeptides found in peptidoglycan networks which cross-link the polysaccharide chains.
Identifier: GO:0015640
Synonyms: murein peptide transporter activity; muropeptide transporter activity
Parent terms: is a peptidoglycan transmembrane transporter activity
Aspect: molecular function
Evidence codes: EXP inferred from experiment; IBA biological aspect of ancestor; NAS non-traceable author statement

Genes annotated directly (7):
- oppC (murein tripeptide ABC transporter/oligopeptide ABC transporter inner membrane subunit OppC): enables, EXP PMID:3301822; IBA
- ddpD (putative D,D-dipeptide ABC transporter ATP-binding subunit DdpD): enables, IBA
- oppB (murein tripeptide ABC transporter/oligopeptide ABC transporter inner membrane subunit OppB): enables, EXP PMID:3301822; IBA
- ddpF (putative D,D-dipeptide ABC transporter ATP-binding subunit DdpF): enables, IBA
- oppD (murein tripeptide ABC transporter/oligopeptide ABC transporter ATP binding subunit OppD): enables, EXP PMID:3301822; IBA
- oppF (murein tripeptide ABC transporter/oligopeptide ABC transporter ATP binding subunit OppF): enables, EXP PMID:3301822; IBA
- nikE (Ni(2(+)) ABC transporter ATP binding subunit NikE): enables, IBA

Complexes and other annotated entities (1):
- Murein tripeptide ABC transporter complex: enables, NAS PMID:9495761
